Organism: Homo sapiens
Source: Enrichr library Rare Diseases AutoRIF ARCHS4 Predictions
Set type: genes associated with a disease
Resource: https://amp.pharm.mssm.edu/geneshot/

Genes (200):
ABL1, ABLIM3, ACADVL, ACO1, ADAMTS2, ADCY6, ADGRA2, ADH1B, AEBP1, ALDH2, ALDH4A1, ANGPTL2, ARHGEF17, ASPH, ATN1, B3GNT9, BCAR1, BMP1, BOK, C1R, C1S, CAPN2, CAPNS1, CAV1, CAVIN1,
CD151, CD248, CD81, CDC42BPB, CDC42EP1, CENPB, CHPF, CIDEC, CKAP4, CLMP, CNOT12, COL16A1, COL1A1, COL1A2, COL5A1, COL6A1, COL6A2, COL6A3, COPZ2, CRIM1, CRTAP, CTIF, CUEDC1, CYB5R3, CYTH3,
DDR2, DVL1, ECE1, ECM2, EFEMP2, EHD2, EMILIN1, EPAS1, EPHX1, EVC, EXT1, FAM20C, FBLN2, FBLN5, FBN1, FKBP10, FKBP9, FN1, FRMD6, FSTL1, GAS6, GPC1, GPD1, GSN, H6PD,
HDLBP, HEG1, HSPB6, HTRA1, IGFBP4, IGFBP6, INF2, ISLR, ITGA7, ITGB1, ITGB5, JCAD, KANK2, KIF1C, KIRREL1, LAMA4, LAMB1, LAMB2, LAMC1, LAMP1, LGALS1, LGALS3BP, LMNA, LOX, LOXL1,
LOXL2, LRP1, LRP5, LTBP2, LTBP3, MAOB, MAP3K6, MAP4, MGAT4B, MMP14, MMP2, MRC2, MRGPRF, MXRA7, MXRA8, MYL9, MYO1C, NAGLU, NCOR2, NDST1, NFATC4, NFE2L1, NFIC, NHERF2, NIBAN2,
NID1, NT5E, NUCB1, OAF, OSMR, P3H3, P4HB, PARVA, PC, PCOLCE, PCOLCE2, PDGFRB, PHLDA3, PHLDB1, PLIN1, PLOD1, PLOD3, PLXNB2, PNPLA2, PODN, POFUT2, PRRX1, PTMS, PTPRM, PXDC1,
RAB11FIP5, RCN3, RHBDF1, RHOC, RRAS, RRBP1, SCARF2, SDF4, SEC61A1, SELENON, SERPINF1, SERPING1, SERPINH1, SH3PXD2A, SHC1, SLC12A4, SLC39A13, SLC39A7, SLC4A2, SLIT3, SMPD1, SMTN, SNX33, SOD3, SORBS3,
SQSTM1, SSC5D, STBD1, SYDE1, SYNPO, TEAD1, TEAD3, TIMP2, TMEM184B, TMEM37, TNS1, TNS2, TNS3, TRAM2, TRIM8, TSPAN4, TSPAN9, TWIST2, VASN, VIM, VTN, WFS1, ZC3H7B, ZCCHC24, ZNF358

Gene list: PAGOD syndrome
